pyruvate metabolic process (GO:0006090)
Mus musculus, miEAA, GO Annotations indirect mature

microRNAs (9):
mmu-miR-449a-3p, mmu-miR-19b-3p, mmu-miR-1929-5p, mmu-miR-34b-3p, mmu-miR-24-3p, mmu-miR-377-3p, mmu-miR-122-5p, mmu-miR-301b-3p, mmu-miR-324-3p
